positive regulation of binding (GO:0051099)
Homo sapiens, miEAA, GO Annotations indirect mature

microRNAs (80):
hsa-miR-1179, hsa-miR-1233-5p, hsa-miR-1249-5p, hsa-miR-1250-3p, hsa-miR-125a-5p, hsa-miR-1273h-5p, hsa-miR-1285-3p, hsa-miR-1321, hsa-miR-138-5p, hsa-miR-153-5p, hsa-miR-194-3p, hsa-miR-196a-3p, hsa-miR-218-5p, hsa-miR-26b-5p, hsa-miR-27a-3p, hsa-miR-30b-3p, hsa-miR-3187-5p, hsa-miR-335-5p, hsa-miR-340-3p, hsa-miR-3689a-3p, hsa-miR-3689b-3p, hsa-miR-3689c, hsa-miR-3714, hsa-miR-3925-3p, hsa-miR-4271,
hsa-miR-4510, hsa-miR-4520-2-3p, hsa-miR-4529-3p, hsa-miR-4684-5p, hsa-miR-4725-3p, hsa-miR-4739, hsa-miR-4747-5p, hsa-miR-4756-5p, hsa-miR-4793-3p, hsa-miR-4797-5p, hsa-miR-508-5p, hsa-miR-515-5p, hsa-miR-5186, hsa-miR-5189-5p, hsa-miR-5196-5p, hsa-miR-519e-5p, hsa-miR-548c-3p, hsa-miR-5586-3p, hsa-miR-5696, hsa-miR-579-3p, hsa-miR-605-3p, hsa-miR-6072, hsa-miR-612, hsa-miR-6127, hsa-miR-6129,
hsa-miR-6130, hsa-miR-6133, hsa-miR-615-3p, hsa-miR-616-3p, hsa-miR-6507-3p, hsa-miR-6512-3p, hsa-miR-661, hsa-miR-664b-3p, hsa-miR-6720-5p, hsa-miR-6758-3p, hsa-miR-6771-3p, hsa-miR-6778-5p, hsa-miR-6779-5p, hsa-miR-6780a-5p, hsa-miR-6780b-5p, hsa-miR-6783-5p, hsa-miR-6797-5p, hsa-miR-6799-5p, hsa-miR-6808-5p, hsa-miR-6827-3p, hsa-miR-6849-3p, hsa-miR-6860, hsa-miR-6891-3p, hsa-miR-6893-5p, hsa-miR-7106-5p,
hsa-miR-759, hsa-miR-766-3p, hsa-miR-7703, hsa-miR-939-3p, hsa-miR-940
